Organism: Homo sapiens
Source: Harmonizome dataset GO Molecular Function Annotations 2015
Set type: molecular function

Genes (3):
- RORA (RAR related orphan receptor A)
- RORC (RAR related orphan receptor C)
- TERT (telomerase reverse transcriptase)

Set: transcription coactivator binding
Interacting selectively and non-covalently with a transcription coactivator, any protein involved in positive regulation of transcription via protein-protein interactions with transcription factors and other proteins that positively regulate transcription. Transcription coactivators do not bind DNA directly, but rather mediate protein-protein interactions between activating transcription factors and the basal transcription machinery. (Gene Ontology, GO_0001223)
Link: http://amigo.geneontology.org/amigo/term/GO:0001223
